Organism: Homo sapiens
Source: PTMsigDB
Category: NetPath pathway sites

Proteins with sites that go up (15):
- ACACA (acetyl-CoA carboxylase alpha): S80 up
- EIF2AK3 (eukaryotic translation initiation factor 2 alpha kinase 3): T982 up
- ERN1 (endoplasmic reticulum to nucleus signaling 1): S724 up
- GJA1 (gap junction protein alpha 1): S368 up
- HSPB1 (heat shock protein family B (small) member 1): S82 up
- MYL2 (myosin light chain 2): S19 up
- NFKBIA (NFKB inhibitor alpha): S32 up
- PLA2G4A (phospholipase A2 group IVA): S505 up
- PLCB3 (phospholipase C beta 3): S1105 up
- PRKAA1 (protein kinase AMP-activated catalytic subunit alpha 1): T183 up
- PTEN (phosphatase and tensin homolog): S380 up; T382 up; T383 up
- PTK2B (protein tyrosine kinase 2 beta): Y402 up
- RPS6KA1 (ribosomal protein S6 kinase A1): S363 up
- RPS6KB1 (ribosomal protein S6 kinase B1): T389 up
- RPTOR (regulatory associated protein of MTOR complex 1): S792 up

Signature: OSM PATHWAY
